Relations of Homo sapiens TOR1AIP2 in curated interaction databases, through Pathway Commons

TOR1AIP2 interacts with ABCB6 (BioGRID) [PMID 31536960]; ABHD17B (IntAct/BioGRID) [PMID 28514442, 33961781]; ABHD18 (IntAct/BioGRID) [PMID 28514442, 33961781]; ACACA (BioGRID) [PMID 37689310]; ACSL4 (IntAct/BioGRID) [PMID 28514442, 33961781]; APLNR (BioGRID) [PMID 33961781]; ARF6 (BioGRID) [PMID 34079125]; ARL6 (IntAct/BioGRID) [PMID 27173435]; ATG2A (IntAct) [PMID 31412244]; ATP2A1 (BioGRID) [PMID 34079125]; ATXN3 (BioGRID) [PMID 37689310]; B3GAT1 (BioGRID) [PMID 34079125]; B3GNT2 (IntAct/BioGRID) [PMID 28514442, 33961781]; BCAP31 (BioGRID) [PMID 34079125]; BCAR1 (BioGRID) [PMID 33001583]; BRD1 (BioGRID) [PMID 31753913]; CA9 (BioGRID) [PMID 28692057]; CALR3 (BioGRID) [PMID 34079125]; CANT1 (IntAct/BioGRID) [PMID 28514442, 33961781]; CANX (IntAct/BioGRID) [PMID 29568061, 35271311]; CCND1 (BioGRID) [PMID 33854235]; CCNF (BioGRID) [PMID 36114006]; CDC42 (BioGRID) [PMID 31871319]; CFTR (IntAct) [PMID 26618866, 36012204]; CKAP4 (BioGRID) [PMID 34079125].
TOR1AIP2 interacts with CLEC16A (BioGRID) [PMID 36538041]; CLEC4E (BioGRID) [PMID 34709727]; COPS3 (BioGRID) [PMID 19295130]; COPS4 (BioGRID) [PMID 19295130]; COPS5 (IntAct/BioGRID) [PMID 19615732, 21145461, 37689310]; COPS6 (IntAct/BioGRID) [PMID 19295130, 19615732, 21145461]; COPS7A (BioGRID) [PMID 37689310]; CUL4A (IntAct/BioGRID) [PMID 16964240, 21145461, 31973889]; CUL4B (IntAct/BioGRID) [PMID 21145461, 31973889]; CUL5 (IntAct/BioGRID) [PMID 21145461]; CYB5B (BioGRID) [PMID 31536960]; CYP2C9 (BioGRID) [PMID 34079125]; DCAF15 (BioGRID) [PMID 31452512]; DCD (BioGRID) [PMID 37689310]; DDA1 (BioGRID) [PMID 19295130]; DDB1 (BioGRID) [PMID 16964240]; DDX4 (BioGRID) [PMID 37689310]; DERL1 (BioGRID) [PMID 34079125]; DNAJC1 (BioGRID) [PMID 33957083]; DNAJC25 (BioGRID) [PMID 33957083]; DOT1L (BioGRID) [PMID 35850772]; DSP (BioGRID) [PMID 37689310]; ELOVL5 (BioGRID) [PMID 34079125]; EMC4 (BioGRID) [PMID 27342126]; EMD (BioGRID) [PMID 34079125].
TOR1AIP2 interacts with ENTPD6 (BioGRID) [PMID 33961781]; ERGIC1 (BioGRID) [PMID 34079125]; ERGIC2 (BioGRID) [PMID 34079125]; EXT1 (IntAct/BioGRID) [PMID 28514442, 33961781]; FAM174A (BioGRID) [PMID 33961781]; FAM20C (BioGRID) [PMID 32149426]; FBXO32 (BioGRID) [PMID 33462405]; FBXO6 (BioGRID) [PMID 22268729, 32409323]; FGFR3 (IntAct) [PMID 32814053]; FLNA (BioGRID) [PMID 37689310]; FPGS (IntAct/BioGRID) [PMID 28514442, 33961781]; GALNT11 (IntAct/BioGRID) [PMID 28514442, 33961781]; GCNT1 (BioGRID) [PMID 33961781]; GJD3 (BioGRID) [PMID 34079125]; GNL3L (IntAct/BioGRID) [PMID 28514442]; GSN (IntAct) [PMID 32814053]; HADHB (BioGRID) [PMID 31536960]; HRAS (IntAct) [PMID 30194290]; HSCB (IntAct/BioGRID) [PMID 28380382]; HSD17B11 (BioGRID) [PMID 34079125]; HSD3B7 (BioGRID) [PMID 34079125]; INTS7 (IntAct/BioGRID) [PMID 28514442, 33961781]; ITPA (IntAct/BioGRID) [PMID 28514442]; KLK15 (BioGRID) [PMID 33961781]; KRAS (IntAct/BioGRID) [PMID 30194290].
TOR1AIP2 interacts with LAMP3 (BioGRID) [PMID 34079125]; LMAN1 (BioGRID) [PMID 34079125]; LMBR1L (BioGRID) [PMID 31073040]; LMNA (BioGRID) [PMID 32344865]; LMNB1 (BioGRID) [PMID 34079125]; LNPK (BioGRID) [PMID 34079125]; LRRC59 (BioGRID) [PMID 34079125]; LRRK2 (IntAct) [PMID 24947832]; MARCKS (BioGRID) [PMID 34079125]; MCU (IntAct/BioGRID) [PMID 28514442, 33961781]; MGAT2 (IntAct/BioGRID) [PMID 28514442, 33961781]; MTCH1 (IntAct/BioGRID) [PMID 28514442, 33961781]; MTFP1 (IntAct/BioGRID) [PMID 28514442, 33961781]; MTNAP1 (IntAct/BioGRID) [PMID 28514442, 33961781]; MYO1D (IntAct/BioGRID) [PMID 28514442, 33961781]; NDUFA1 (IntAct/BioGRID) [PMID 28514442, 33961781]; NR2F2 (BioGRID) [PMID 33961781]; NR3C1 (BioGRID) [PMID 31182584]; NRAS (IntAct/BioGRID) [PMID 30194290]; NSUN3 (IntAct/BioGRID) [PMID 28514442, 33961781]; NUP155 (BioGRID) [PMID 34079125]; OGT (BioGRID) [PMID 32994395]; OTULINL (BioGRID) [PMID 31056421]; PANX1 (BioGRID) [PMID 34079125]; PDIA4 (BioGRID) [PMID 34079125].
TOR1AIP2 interacts with PHB1 (BioGRID) [PMID 27025967]; PLEKHA4 (BioGRID) [PMID 31091453]; POMGNT1 (IntAct/BioGRID) [PMID 28514442, 33961781]; POP4 (IntAct/BioGRID) [PMID 28514442, 33961781]; PRG2 (BioGRID) [PMID 33961781]; PRKN (BioGRID) [PMID 35509820]; PTPN1 (BioGRID) [PMID 32877691]; PTPRO (BioGRID) [PMID 28675297]; PXMP2 (BioGRID) [PMID 34079125]; PXYLP1 (IntAct/BioGRID) [PMID 28514442]; RAB15 (IntAct/BioGRID) [PMID 28514442, 33961781]; RAB3B (BioGRID) [PMID 34079125]; RAB4A (BioGRID) [PMID 34079125]; RAB5A (BioGRID) [PMID 34079125]; RAB5C (BioGRID) [PMID 34079125]; RAB7A (BioGRID) [PMID 34432599]; RAB9A (BioGRID) [PMID 34079125]; RAC2 (BioGRID) [PMID 31871319]; RAD21 (IntAct/BioGRID) [PMID 28514442, 33961781]; RBL1 (BioGRID) [PMID 37689310]; RBM15 (IntAct/BioGRID) [PMID 28514442, 33961781]; RBPMS (IntAct/BioGRID) [PMID 25416956]; REEP5 (BioGRID) [PMID 34079125]; RHBDD1 (BioGRID) [PMID 31177093]; RHOA (BioGRID) [PMID 31871319].
TOR1AIP2 interacts with RHOF (BioGRID) [PMID 31871319]; RHOG (BioGRID) [PMID 31871319]; RHOJ (BioGRID) [PMID 31871319]; RMDN3 (BioGRID) [PMID 32877691]; RPL23 (IntAct/BioGRID) [PMID 28514442, 33961781]; RPN1 (BioGRID) [PMID 34079125]; RPN2 (BioGRID) [PMID 34079125]; RPP38 (IntAct/BioGRID) [PMID 28514442]; RPS2 (IntAct/BioGRID) [PMID 28514442, 33961781]; RREB1 (IntAct/BioGRID) [PMID 27173435]; SAMD1 (IntAct/BioGRID) [PMID 28514442]; SEC61B (BioGRID) [PMID 34079125, 35271311]; SEC62 (BioGRID) [PMID 34079125]; SEC63 (BioGRID) [PMID 33957083]; SFTPC (BioGRID) [PMID 33961781]; SFXN3 (BioGRID) [PMID 33961781]; SH3BP4 (IntAct/BioGRID) [PMID 28514442, 33961781]; SLC10A7 (IntAct/BioGRID) [PMID 28514442, 33961781]; SLC16A10 (IntAct/BioGRID) [PMID 28514442, 33961781]; SLC16A11 (IntAct) [PMID 28666119]; SLC20A2 (IntAct/BioGRID) [PMID 28514442, 33961781]; SLC25A14 (IntAct/BioGRID) [PMID 28514442, 33961781]; SLC25A16 (IntAct/BioGRID) [PMID 28514442, 33961781]; SLC25A30 (IntAct/BioGRID) [PMID 28514442, 33961781]; SLC25A46 (BioGRID) [PMID 32877691].
TOR1AIP2 interacts with SLC38A10 (IntAct/BioGRID) [PMID 28514442, 33961781]; SPRTN (BioGRID) [PMID 33567341]; SSR1 (BioGRID) [PMID 34079125]; ST7 (BioGRID) [PMID 29395067]; STIM1 (BioGRID) [PMID 34079125]; STX4 (BioGRID) [PMID 34079125]; STX7 (BioGRID) [PMID 34079125]; SYNJ2BP (BioGRID) [PMID 31536960]; SYVN1 (BioGRID) [PMID 31056421]; TCP1 (BioGRID) [PMID 37689310]; TCTN3 (IntAct/BioGRID) [PMID 26638075]; TES (BioGRID) [PMID 28378594]; TGOLN2 (BioGRID) [PMID 35696571]; TIMM29 (IntAct/BioGRID) [PMID 28514442]; TM2D3 (IntAct/BioGRID) [PMID 28514442]; TMEM106A (BioGRID) [PMID 33961781]; TMEM106B (BioGRID) [PMID 33545068]; TMEM216 (IntAct/BioGRID) [PMID 26638075]; TMEM223 (IntAct/BioGRID) [PMID 28514442, 33961781]; TMPO (BioGRID) [PMID 34079125]; TMPRSS11B (BioGRID) [PMID 34709727]; TMPRSS4 (BioGRID) [PMID 34709727]; TMT1A (BioGRID) [PMID 34079125]; TOR1A (IntAct/BioGRID) [PMID 15767459, 19339278, 19651773, 20861018, 23569223, 25352667 and 2 more]; TOR1B (IntAct/BioGRID) [PMID 23569223, 24275647].
TOR1AIP2 interacts with TOR3A (IntAct) [PMID 23569223]; TP53 (BioGRID) [PMID 23443559]; TPTE (IntAct/BioGRID) [PMID 27880917]; TRAV20 (BioGRID) [PMID 33961781]; TRIM25 (BioGRID) [PMID 29117863]; TRIM55 (IntAct/BioGRID) [PMID 31391242]; TRIM63 (BioGRID) [PMID 31391242]; TRIM67 (BioGRID) [PMID 36215168]; TSC22D1 (IntAct) [PMID 17353931]; TUBB1 (IntAct/BioGRID) [PMID 28514442, 33961781]; TUBB3 (IntAct/BioGRID) [PMID 28514442, 33961781]; TUBB8 (IntAct/BioGRID) [PMID 28514442, 33961781]; TUBGCP4 (IntAct/BioGRID) [PMID 28514442, 33961781]; TVP23C (BioGRID) [PMID 33961781]; TXNL1 (BioGRID) [PMID 37689310]; UBC (BioGRID) [PMID 28190767]; UBD (BioGRID) [PMID 23036196]; USP3 (IntAct/BioGRID) [PMID 19615732]; WEE2-AS1 (BioGRID) [PMID 36168628]; XPO1 (BioGRID) [PMID 33961781]; XRCC3 (IntAct/BioGRID) [PMID 28514442]; ZNF146 (IntAct/BioGRID) [PMID 28514442, 33961781].